positive regulation of protein processing in phagocytic vesicle
Rattus norvegicus, Gene Ontology annotations

Any process that activates or increases the frequency, rate or extent of protein processing in phagocytic vesicle.

Identifier: GO:1903923
Synonyms: positive regulation of protein maturation by peptide bond cleavage in phagocytic vesicle; positive regulation of protein maturation by peptide bond cleavage in phagosome; positive regulation of protein maturation by peptide bond hydrolysis in phagocytic vesicle; positive regulation of protein maturation by peptide bond hydrolysis in phagosome; positive regulation of protein processing in phagosome; up regulation of protein maturation by peptide bond cleavage in phagocytic vesicle
Parent terms: is a positive regulation of protein processing; is a regulation of protein processing in phagocytic vesicle
Regulates: positively regulates protein processing in phagocytic vesicle
Aspect: biological process
Evidence codes: ISO sequence orthology

Genes annotated directly (2):
- Gsn (gelsolin): involved in, ISO
- Myh9 (myosin, heavy chain 9): involved in, ISO
